GO0042288 mhc class i protein binding
Mus musculus, miEAA, miRWalk GO mature

microRNAs (4):
mmu-miR-541-5p, mmu-miR-425-5p, mmu-miR-15a-5p, mmu-miR-34b-5p
